Organism: Homo sapiens
Source: miEAA, miRWalk GO mature

microRNAs (41):
hsa-let-7b-5p, hsa-miR-1-3p, hsa-miR-106b-5p, hsa-miR-10a-5p, hsa-miR-1226-3p, hsa-miR-125b-5p, hsa-miR-148a-3p, hsa-miR-155-5p, hsa-miR-15a-5p, hsa-miR-16-5p, hsa-miR-17-5p, hsa-miR-183-5p, hsa-miR-185-5p, hsa-miR-186-5p, hsa-miR-193b-3p, hsa-miR-197-3p, hsa-miR-204-5p, hsa-miR-214-3p, hsa-miR-222-3p, hsa-miR-23b-3p, hsa-miR-25-3p, hsa-miR-26b-5p, hsa-miR-30c-5p, hsa-miR-30e-5p, hsa-miR-320a-3p,
hsa-miR-324-3p, hsa-miR-324-5p, hsa-miR-331-3p, hsa-miR-340-5p, hsa-miR-375-3p, hsa-miR-378a-3p, hsa-miR-3943, hsa-miR-421, hsa-miR-425-5p, hsa-miR-484, hsa-miR-501-5p, hsa-miR-615-3p, hsa-miR-744-5p, hsa-miR-760, hsa-miR-92a-3p, hsa-miR-942-5p

microRNA set: GO0051131 chaperone mediated protein complex assembly
